GO term: carboxylic acid binding
Species: Rattus norvegicus
Database: Gene Ontology annotations
Description: Binding to a carboxylic acid, an organic acid containing one or more carboxyl (COOH) groups or anions (COO-).
Identifier: GO:0031406
Parent terms: is a anion binding; is a organic acid binding
Child terms with annotated genes: hyaluronic acid binding (24); folic acid binding (11); glycine binding (14); glutamate binding (14); L-ascorbic acid binding (17); monocarboxylic acid binding (91); sialic acid binding (16); arginine binding (7); icosanoid binding (10); dihydrofolic acid binding (1); L-leucine binding (5); serine binding (4); L-DOPA binding (1); L-tyrosine binding (2); heparan sulfate binding (10); ganglioside GM1 binding (3); ganglioside GM2 binding (1); ganglioside GT1b binding (3); ganglioside GP1c binding (1)
Aspect: molecular function
Evidence codes: IDA direct assay; IEA electronic annotation; IPI physical interaction; ISO sequence orthology

Genes annotated directly (12):
- Akr1c1 (aldo-keto reductase family 1, member C1): enables, ISO
- Akr1c2 (aldo-keto reductase family 1, member C2): enables, ISO
- Aldh5a1 (aldehyde dehydrogenase 5 family, member A1): enables, IPI with succinic semialdehyde PMID:12527414; IPI with succinic semialdehyde PMID:7262085
- Got1 (glutamic-oxaloacetic transaminase 1): enables, IDA PMID:2837211
- Got2 (glutamic-oxaloacetic transaminase 2): enables, IDA PMID:14522984
- Grhpr (glyoxylate and hydroxypyruvate reductase): enables, IPI with 3-hydroxypyruvate PMID:2689175; IPI with glyoxylate PMID:2689175
- Hif1an (hypoxia inducible factor 1 subunit alpha inhibitor): enables, IEA; ISO
- Hmbs (hydroxymethylbilane synthase): enables, IPI with porphobilinogen PMID:9344466
- Hmgcl (3-hydroxy-3-methylglutaryl-CoA lyase): enables, IPI with acetoacetate PMID:2573547
- Pck1 (phosphoenolpyruvate carboxykinase 1): enables, IDA PMID:17685635; ISO
- Pgd (phosphogluconate dehydrogenase): enables, IDA PMID:17447164; IDA PMID:2843500
- Phyh (phytanoyl-CoA 2-hydroxylase): enables, IEA; ISO

Further genes annotated to more specific terms (208):
Acaca Acacb Acan Acox1 Acox2 Acox3 Adh5 Adipoq Agrn Akr1c12 Akr1c12l1 Akr1c13 Akr1c14 Akr1c19 Akr1c3 Alb Alox5ap Apoc1 Arhgdia Bcan C1qbp C20h6orf15 Castor1 Cd22 Cd33
Cd36 Cd36l1 Cd44 Cemip Cep104 Col11a1 Cps1 Crabp1 Crabp2 Cyp26a1 Cyp26b1 Cyp26c1 Cyp2w1 Cyp4a2 Cyp4a2l1 Cyp4f1 Cyp4f40 Dgat1 Dhfr Dmbt1 Dmgdh Egln1 Egln2 Egln3 Epdr1
Fabp1 Fabp12 Fabp2 Fabp3 Fabp4 Fabp5 Fabp6 Fabp7 Fabp9 Fcna Fcnb Ffar1 Ffar4 Folr1 Folr2 Ftcd Furin Gad1 Gad2 Gclc Gfra2 Gldc Glra1 Glra2 Glra3
Glra4 Glrb Glud1 Gnmt Gpr143 Gpr31 Grik1 Grin1 Grin2a Grin2b Grin2c Grin2d Grin3a Grin3b Grm7 Gss Gsta1 Gstm2 Gstm7 Gstp1 Hapln1 Hapln2 Hapln3 Hapln4 Hlcs
Hmmr Hnf4a Hyal2 Id3 Igf2r Impg1 Impg2 Insr Itih1 Itih2 L1cam Layn Lcn12 LOC130062809 LOC134486712 Lrat Lsr Lyve1 Mag Mdk Mthfs Napepld Ncan Nme2 Nod2
Nos2 Nos3 Nr1h4 Nr2f2 Nrtn Ogfod1 Ogfod2 Ogfod3 P3h1 P3h2 P3h3 P4ha1 P4ha2 P4ha3 P4htm Pc Pitpna Pla2g1b Plod1 Plod2 Plod3 Pmp2 Ppard Pparg Ppia
Ppial4d Prr7 Psap Ptgds Ptn Pygl Rara Rars1 Rbp1 Rbp2 Rbp7 Rida Rtn4r Rxra Sardh Scp2 Sele Sell Selp Serpina5 Sesn1 Sesn2 Sh3glb1 Shmt1 Siglece
Siglecg Siglech Siglecl1 Slc19a1 Slc1a1 Slc1a3 Slc38a9 Slc7a6 Snca Srr Stab1 Stab2 Stard5 Stx3 Susd5 Thnsl2 Tm4sf5 Tmem175 Tnfaip6 Tnfrsf11b Tulp3 Tyms Ubr1 Ubr2 Ucp1
Ugt1a1 Ugt1a2 Ugt1a8 Ugt1a9 Uros Vcan Vdr Yars2
